Gene list: GOCC_RETROMER_TUBULATION_COMPLEX
Species: Mus musculus
Database: MSigDB 2026.2.Mm, GO cellular component
Description: retromer, tubulation complex
Exact source: GO:0030905

Members (5):
Snx2 Snx1 Snx6 Snx5 Snx32
